Organism: Homo sapiens
Source: DisGeNET, all sources
Class: Congenital Abnormality

Score 0.3 or more (1):
- NHS (NHS actin remodeling regulator)

Score below 0.1, mostly text-mined (7):
FLVCR2, F9, MMUT, TP53, QPCT, AK3, MIR34A

Disease: Cataract, total congenital with posterior sutural opacities in Heterozygotes
UMLS: C4049005
